Gene set: ZBTB32
Species: Homo sapiens
Database: Harmonizome dataset JASPAR Predicted Human Transcription Factor Targets 2025
Description: zinc finger and BTB domain containing 32.  (NCBI Entrez Gene Database, 27033)
Link: https://ncbi.nlm.nih.gov/gene/27033
Set type: transcription factor
Association: target gene-transcription factor associations predicted using known transcription factor binding site motifs
Measurement: association by computational motif search

Genes (1087):
SERPINF2, H3C7, H4C15, NFATC4, SLC25A26, BUB1B-PAK6, SSBP1, ARL14EPL, ISG20, TNPO1, CD1E, SNTN, RHOB, RFESD, GNAL, TASOR2, GPHRA, SULT1B1, VWDE, ZBTB8A, OR11H4, ADH7, TAFA2, OR2L8, OSTC,
LAMB4, CNBD1, ARFIP1, JHY, CD99, OR2T8, OR2T27, KANK1, FAM124B, ZBBX, ZC3H12A, NHLH2, RASSF3, STK38L, PRR23D2, DDX18, OR2T1, PCDHGA12, DUSP14, TSPY10, IL36G, TRIML1, CYSLTR1, IL33, CLDN12,
UGT2B4, LRRC37A2, TECTB, SLC48A1, GIMD1, ADAM15, MYO1G, CXCL10, CEACAM19, EIF2S3B, OR10K1, OR4A16, FOLR2, RBM7, VAPB, NYAP2, PCDHA4, UGT2B10, VTA1, SELENOP, CELF2, NIPAL3, OR6C1, PITRM1, OR4D10,
PBLD, SERTAD2, VHL, MBD3L4, RAB14, GLYAT, FAM240B, MAP4K2, NDUFB4, CHST4, INPP1, TRIM49, LRP5, EHD1, LAG3, LPAR4, KCNMB3, LIMS3, TRIQK, SLC39A13-AS1, CLDN8, PCYOX1, MAP3K19, KRCC1, OR11H1,
OR11H12, GPR21, VSNL1, CYP4X1, LURAP1L, RNASE3, LINC02762, TMEM106A, ASDURF, MOCOS, GZMH, OR6K3, IL26, CFI, CD200R1, CSNK1A1L, SPINK7, IFIT1B, SLC25A46, STK17B, PSMD9, ZNF233, RRAD, PPP2R3B, PAQR8,
KCTD18, SP8, SLC36A1, RPL17-C18orf32, TMEM63B, TRHDE, TTC14, ESCO2, ASCL4, LIMD1, PMEL, PCDHGA4, WDR5B, ZNF532, IL12RB2, ACKR4, KIFAP3, TAS2R50, VPS53, CSRNP3, TMEM31, DOK1, CARD18, OR2T6, CLDN18,
ATP2C1, ZNF383, OR2H2, STX19, SAMD7, COMMD3-BMI1, IGLL5, MARCHF7, MEX3C, OR10A7, TBC1D25, PRSS16, MSTN, SLC46A3, HSF2, HACE1, CR2, PHF20L1, OR1S2, SC5D, COL4A2, DEFB134, HSD3B2, MPZ, CEP63,
SLC35A1, C2CD4A, GGA2, CDKAL1, RBMS2, LY6G6F, OR5M1, GCM1, MRAP2, MBNL2, SNX27, OR52I1, CSN1S1, CAPNS2, NOX4, TRIM44, SPDYE3, SPDYE13, SERPINA10, EPHX4, KIAA0408, SERINC3, TRIM6-TRIM34, ERLIN1, TANK,
PDE1A, RFC5, H2AC11, RPS3, FUNDC2, CASP8, NTS, SLC50A1, HMSD, CD38, TMEM170A, LRRC53, PSKH1, CCDC89, TRIM39, ANKRD42-DT, ZNF83, SBK3, JPT1, ZNF211, OR2J1, CYP3A7-CYP3A51P, SRY, OR4N4, OR4N4C,
RHAG, SMARCAD1, PPP4R3B, NDST4, LCE3C, PLA2G4A, IL36A, CRIPTO3, DMTF1, HMGXB3, TMPRSS11A, RIOK3, ZKSCAN8, LCE1C, DEFB127, TELO2, ADAMDEC1, RPE65, RNF128, NDUFB6, PCDHGA10, PANK2, SMTNL1, MTIF2, UTP25,
APLP2, XPR1, AKR1C1, TGFB2, ABRA, DTHD1, OR4D9, FTMT, CPA4, PGLYRP2, VWA2, SLC37A3, SCRG1, AKR1E2, WDR48, PTPRU, DDX56, PDE6D, TOGARAM2, GTF2E2, SLC6A4, MBD3L2B, SMIM23, CDADC1, RUNX1T1,
BCL11B, SMARCAL1, FBXW10, INSL5, HBD, DDX5, ZBTB9, KLHDC1, SORBS2, PHAX, SACK1A, DDX49, COPE, H2BC4, SEMA3A, TAGLN3, PPP1R11, DTD1, CD69, PSG8, RPL35A, DNAJC6, FRRS1, ANAPC15, IREB2,
SEPTIN3, DLC1, SLC35D4, SCG3, HIPK1, PPP2R5B, RNASE2, KRTAP6-2, IL32, PATJ, GAPDHS, SIGLEC9, SLC22A11, CSF2RA, SCN8A, CYP4F12, SERPINI2, SUN5, PRRC1, PM20D2, BBX, OR5I1, EFHC1, WNT16, TGFBR2,
PCTP, HYCC2, LRRN4, ZBTB7A, GFM2, NSA2, ZSWIM2, FUT9, NANOS2, MEI4, PATE1, VN1R4, BCAS2, PEX7, OR9G4, CA3, CHMP5, EXOC6, TXNDC9, GM2A, SULT1C4, QPCT, OR2B3, ALMS1, RLBP1,
MTHFD1L, XNDC1N, CCDC27, HELB, PRB4, RBL1, BRMS1L, CHRFAM7A, UCHL3, COMMD6, MAP4K5, KANTR, NUTM2G, LYZL2, ISY1-RAB43, SMIM10, RAB4B, LAMA4, EPCAM, MPIG6B, FCRLB, LIMA1, OR5C1, CD3E, RANBP3L,
GRIA2, SLC16A1, OR4C6, ZNF491, RAB37, KLRF1, SMIM19, SMCO3, PRPF38B, VAMP4, TRIM51G, WDR45, SULT1C3, TTC21B, BZW1, SDCBP, TIGD3, KCNU1, WASHC4, MRPS11, MRPL46, COG5, POTEG, CNTNAP4, BNIP5,
KRTAP19-8, TMEM139, FAM43A, HSPA2, MAGED2, CPA2, ZNF268, ZNF585B, CLCA4, ADGRF1, DMXL1, DNTT, FYB1, TMEM239, ODF1, LOXL2, ABCC11, CP, TMEM17, TAF13, COMMD3, CALHM6, MPHOSPH9, ADRA1A, AICDA,
SLC17A4, CYB5R5, GSTA5, NHS, CFAP54, NEIL3, OR4A15, MYL3, RNASEL, S1PR1, PARP1, LSM2, TSGA13, OR10S1, PNLIPRP2, MUL1, UBXN10, TRNT1, NRSN1, OR8U1, SPATA45, PDXDC1, FYRD1, PCDHGB1, XRRA1,
SPCS2, EFCAB3, SLC6A17, WASH8P, CTSG, RXFP2, CEMIP2, CAPN7, DEFB135, MCF2, RNF10, LGSN, SLCO1B3-SLCO1B7, SCAF8, PGM1, HSFX3, CLVS2, TMOD4, ZNF112, IL5, SLC39A8, DBF4B, DYNLRB2, PHF8, CD200R1L,
SEC13, TIGD4, SIDT1, ITGB1BP2, KRTAP5-2, OR8B2, SLC71A1, COQ7, TMEM232, NEDD8-MDP1, MTMR2, DNAJC24, DCDC1, NLRC4, TECTA, OR56A5, BMP5, RFTN2, ZNF285, CARD8, OR2AG1, FBXW2, ITGA10, NBPF4, ABCD3,
RAD52, ERC1, ATP2B4, RNF19A, TBX19, CAB39, MATN1, RLIG1, LY96, NARS1, PCDHB2, COQ5, USP9Y, OMA1, DNAAF3, UTS2, ERCC6L2, STAMBPL1, SWI5, ALDH1A1, RAD50, PGBD1, GEMIN2, GET1, CAMK4,
JAM2, MYH7B, PRNP, CCDC149, EPC1, SERPINB11, XG, CC2D2B, ITPRID1, TRPM7, CIC, LMNTD1, NMBR, DEFB108B, L3MBTL2, EIF3B, DRC2, PPP1R42, WBP2NL, SPSB4, DROSHA, ATPAF1, NACA2, BHLHE41, OR5M8,
ALDOB, CRB3, OR5M9, OR5T3, UBQLN2, TMPRSS15, CD1C, METAP2, MTURN, OR11H6, TCEANC, MAGEA9, DOK6, EHBP1, NXPH1, PGBD2, PLA2G10, OR4A5, LACTB2, TATDN1, OR5L1, PTCHD3, SLC14A2, BNIP3L, FETUB,
SMIM21, SPAG6, ZPBP, VENTX, OR1D2, GUCA1ANB-GUCA1A, CCR1, ARHGAP29, PERP, OR10A6, NPIPB5, EDNRA, NUAK2, FAM222A, PRSS58, UTP20, GJB3, PFKM, SRRM1, ARL6, TIMM8A, OR4K5, TSPAN18, RBMY1D, RAPGEF4,
PDE6A, CETP, UBR4, SDCBP2, OR10J4, ECRG4, OR2T12, PLSCR2, TPM2, UGT2A1, NCAPD2, GEN1, EOLA2, NEK5, HOOK2, ADAM18, CRIPT, F9, BROX, COL20A1, ECT2L, RNPEP, ST20-MTHFS, KIF1B, NDC1,
NSG2, DYNLT2B, HIBADH, KIF20B, CCDC34, HSPB8, RINL, BTN3A2, SETD4, DLEC1, PELI2, GMNC, LMOD2, BEST3, FIP1L1, LTV1, SPON1, COQ10B, KCNJ8, CIMIP2B, OR4C13, SEC62, PM20D1, LANCL1, TRIM15,
OR4F17, KIAA1210, OR10P1, ERICH2, SULT2A1, ZNF224, CD101, TAS2R30, MC4R, GYS2, KRABD1, SPTLC3, CFAP90, UNC50, CREB3L2, BHMT, MAPT, TLK1, CALM1, MPST, CYP1A2, PI4K2A, FMC1-LUC7L2, ADH1B, PRKD3,
CNPPD1, PIGT, CLCN5, ZNF624, MOGAT2, PSMC6, SLC29A1, SLC2A2, CENPW, SLC9C2, PABPC1L2A, IFNA5, CDK15, SERPINB8, SPAG1, GPATCH2, MSMB, F2RL2, ATAD1, NEDD4, ZDHHC2, PLCB1, PNLIPRP1, IGFL2, MSANTD3-TMEFF1,
CPO, GNAT3, CSAG2, GABRR2, RPP30, TBX22, DLAT, COX8C, FDCSP, ISX, FGF13, MRPS31, OR52N4, EID1, CD274, MS4A4E, PUM2, ERC2, NPNT, RORB, SPRR2G, CLDN10, CDIN1, RUSC1, RPS19BP1,
TIMD4, LMAN2, KDM4E, GPR137C, PCDHB11, FGF12, AGR2, SPRY3, EEF1AKMT4-ECE2, OR5AS1, SMAD3, GGPS1, PPIAP39, PPP3CC, APOD, ATP1B4, ZWINT, CTSC, TRPA1, ZNF177, KLHL36, FABP9, GPAM, AP1AR, MRAS,
SNX11, ZNHIT3, CHMP4B, AKIRIN1, CENPS-CORT, MEIOB, KIF18A, ZDHHC22, LAMB1, ELOVL6, GPR137B, MAGEB2, AP4S1, AASDHPPT, ANXA8L1, TVP23B, SREK1, CNOT2, ANO6, TNFAIP8L2-SCNM1, UNC5CL, GRIA1, LRRC66, DERA, ZNF354C,
MBNL1, FLACC1, KIF2A, OR10AG1, OR5D18, CC2D2A, VPREB3, CNTNAP2, LCE2A, RBM4, CYB5R2, TAS2R5, SCYL2, MFAP5, UBA3, CCDC47, SPZ1, ALCAM, KCNT2, CREBZF, CFH, COMMD2, CFC1, AADACL3, MTG1,
SCGB1A1, FGF23, KIFBP, PRDX4, ALS2, MVP, KRT10, SOHLH1, FSD2, EXOSC5, GMCL2, SPRYD4, VIT, NEK9, CFAP69, NPRL2, PTCD1, ZNF404, MRPL37, H2AC14, H2BC14, GPSM2, CRYGC, DDX59, NAPG,
MROH2A, NUS1, OR5L2, DGKQ, IDUA, ARL13A, BTN3A1, PYROXD1, SLCO1B1, LAIR1, MLLT11, GPR84, SLC27A2, SMIM13, POM121, NELL2, ANGPT2, SGPP2, LCE3B, TCP11L2, HDAC1, TEKTIP1, AMTN, ZSCAN29, PNKD,
TTC39C, RIMBP3B, COCH, ZNF543, SEMA3C, BCL2A1, EIF4EBP3, CMTR2, TP63, OR4E2, ZNF280A, DYNAP, H2AB2, TAF11L14, PRAMEF26, TBK1, WDR36, MAGEB1, DIO2, TBC1D3I, BMX, LYZL1, ZNF280D, ENPP4, MBD4,
BRSK2, ZNF197, TMPRSS7, ABCB1, CXCR2, FAM111B, UMPS, MAGEB3, SCN11A, MUS81, CDK5RAP1, RTRAF, TEX101, BCL2L13, NBPF19, FRS2, FOXE3, SPINK1, FHDC1, TMEM38B, WFIKKN2, SLC25A41, LOC101928965, GLYATL1, TLR8,
TDRD7, OXSR1, OR1E2, OR1E1, CIMIP7, PEX5, LARGE2, ACTRT1, BNIPL, PLG, SCAF11, ANKDD1B, CAPN6, CA13, RBIS, CLPSL2, ZNF273, OSBP2, SYNPO2, CDRT15, SMIM42, ARPC4-TTLL3, TMEM135, REXO5, DOK2,
SNX12, TRIM49D2, ANTXRL, STAB2, NFKB1, ZNF701, ATG2A, SMTN, IL37, ZP4, TM9SF2, PDHB, SPMIP3, IFNB1, OR10X1, ZNF583, CHRNA9, TNFSF10, DNAJA2, ZFP30, TAF11L7, PRCC, GOLGA8S, ZNF17, SUCNR1,
HIF1A, SLC44A1, MMP3, SLC25A2, UQCC4, HIP1R, RBM25, WDR49, ZNF138, STPG2, PRND, BPIFA1, TRMT10A, MTTP, CLDN22, RUNX2, GALNTL6, NRP2, H4C7, TCF20, LOC107985101, CYP1B1, ZUP1, PLEKHB2, PPIAL4E,
XK, IL36RN, DHX8, CCR5, FNDC9, GUCA1C, DCN, CD1D, AGMO, ACE2, HSD3B1, OR51L1, RPL39L, OR5T1, PSMD7, HSPA9, COPB1, MYC, AMBP, VARS2, GRXCR2, STXBP1, GK2, FOXG1, CDH19,
PQBP1, SLC44A2, SYS1, OPN1MW3, SNAPC1, LRRC2, PSD4, TEX261, TRIM42, UXT, NIPA1, PARVA, DMD, HS6ST3, MLKL, CHCHD4, CDC73, TMEM43, TMEM151B, IFT27, OR9Q1, OR2T35, CLEC2A, HTRA4, CIBAR1,
PMP22, PIGR, ABCG1, MRGPRX2, OR2K2, EEF1AKMT1, PGC, NR0B1, GALNT3, ZNF160, HS6ST2, MYL1, PCDHB16, RSKR, IGF1, POLG2, GALNT10, CXXC1, GRK2, HSP90B1, CA5B, COG3, CCDC172, TAF11L2, ZNF146,
YWHAQ, ISLR, PPM1N, TRIM68, ODF2L, POLR2J3, LRIT3, KRT20, BAG3, ARHGAP18, ELMO3, SERPINA6, WSCD2, NXPE3, SFI1, OR51Q1, CCDC125, DPH2, MUC19, TOM1, GPR107, MRNIP, GPR65, NFATC2, FABP2,
OR10A4, PFDN4, CFAP68, TAS2R4, YME1L1, KCNJ2, SLC3A2, PHETA2, PPARGC1A, SNRNP200, TRIM32, POU5F1B
